Organism: Mus musculus
Source: miEAA, GO Annotations indirect mature

microRNAs (62):
mmu-miR-668-3p mmu-miR-694 mmu-miR-488-3p mmu-miR-541-5p mmu-miR-340-5p mmu-miR-452-3p mmu-miR-882 mmu-miR-466l-5p mmu-miR-3064-5p mmu-miR-3085-3p mmu-miR-1192 mmu-miR-758-3p mmu-miR-1b-5p mmu-miR-26a-5p mmu-miR-599 mmu-miR-124-3p mmu-miR-377-3p mmu-miR-467g mmu-miR-471-3p mmu-miR-223-3p mmu-miR-3065-5p mmu-miR-3473a mmu-miR-675-3p mmu-miR-30e-5p mmu-miR-297b-3p
mmu-miR-17-5p mmu-miR-7b-5p mmu-miR-181a-5p mmu-miR-495-3p mmu-miR-19b-3p mmu-let-7b-5p mmu-miR-326-3p mmu-miR-466o-3p mmu-miR-190a-5p mmu-miR-324-3p mmu-miR-466d-5p mmu-miR-466k mmu-miR-204-5p mmu-miR-335-3p mmu-miR-136-5p mmu-miR-466i-5p mmu-miR-1970 mmu-miR-466p-3p mmu-miR-466b-3p mmu-miR-466a-3p mmu-miR-760-3p mmu-miR-466e-3p mmu-miR-743a-3p mmu-miR-148a-3p mmu-miR-743b-3p
mmu-miR-149-5p mmu-miR-152-3p mmu-miR-466m-3p mmu-miR-301b-3p mmu-miR-185-5p mmu-miR-297a-5p mmu-miR-466c-3p mmu-miR-24-3p mmu-miR-466d-3p mmu-miR-148b-3p mmu-miR-142a-5p mmu-miR-330-5p

microRNA set: axon guidance receptor activity (GO:0008046)
